GO term: taurine:sodium symporter activity
Species: Sus scrofa
Database: Gene Ontology annotations
Description: Enables the transfer of a solute or solutes from one side of a membrane to the other according to the reaction: taurine(out) + Na+(out) = taurine(in) + Na+(in).
Identifier: GO:0005369
Parent terms: is a organic acid:sodium symporter activity; is a taurine transmembrane transporter activity
Aspect: molecular function
Evidence codes: IBA biological aspect of ancestor; IEA electronic annotation

Genes annotated directly (2):
- SLC6A11 (solute carrier family 6 member 11): enables, IEA
- SLC6A6 (solute carrier family 6 member 6): enables, IEA; IBA
